Organism: Homo sapiens
Source: Harmonizome dataset MSigDB Cancer Gene Co-expression Modules
Set type: co-expressed gene
Association: gene-gene associations by co-expression of genes across collections of microarray samples
Measurement: gene expression by microarray or RNA-seq

Genes (64):
- AGPAT5 (1-acylglycerol-3-phosphate O-acyltransferase 5)
- AHCYL1 (adenosylhomocysteinase like 1)
- ANKFY1 (ankyrin repeat and FYVE domain containing 1)
- ARAP2 (ArfGAP with RhoGAP domain, ankyrin repeat and PH domain 2)
- ARFGAP1 (ARF GTPase activating protein 1)
- ARL8B (ARF like GTPase 8B)
- ATRN (attractin)
- BBS2 (Bardet-Biedl syndrome 2)
- BLTP1 (bridge-like lipid transfer protein family member 1)
- BPNT2 (3'(2'), 5'-bisphosphate nucleotidase 2)
- CAB39 (calcium binding protein 39)
- CEP350 (centrosomal protein 350)
- CRP (C-reactive protein)
- DDHD2 (DDHD domain containing 2)
- DICER1 (dicer 1, ribonuclease III)
- DLG1 (discs large MAGUK scaffold protein 1)
- DYNC1I2 (dynein cytoplasmic 1 intermediate chain 2)
- EFCAB14 (EF-hand calcium binding domain 14)
- EHBP1 (EH domain binding protein 1)
- EIF3J (eukaryotic translation initiation factor 3 subunit J)
- ERBIN (erbb2 interacting protein)
- FAM156A (family with sequence similarity 156 member A)
- FAM168B (family with sequence similarity 168 member B)
- FBXO45 (F-box protein 45)
- FBXW11 (F-box and WD repeat domain containing 11)
- FRYL (FRY like transcription coactivator)
- GARRE1 (granule associated Rac and RHOG effector 1)
- GLTP (glycolipid transfer protein)
- GOLGA7 (golgin A7)
- GOLM2 (golgi membrane protein 2)
- GORASP1 (golgi reassembly stacking protein 1)
- ICE1 (interactor of little elongation complex ELL subunit 1)
- IL6ST (interleukin 6 cytokine family signal transducer)
- MACF1 (microtubule actin crosslinking factor 1)
- MAP4K4 (mitogen-activated protein kinase kinase kinase kinase 4)
- MFSD8 (major facilitator superfamily domain containing 8)
- MTMR2 (myotubularin related protein 2)
- MTMR4 (myotubularin related protein 4)
- NAPG (NSF attachment protein gamma)
- NEK9 (NIMA related kinase 9)
- NPTN (neuroplastin)
- OCIAD1 (OCIA domain containing 1)
- OTUD6B (OTU deubiquitinase 6B)
- PCNP (PEST proteolytic signal containing nuclear protein)
- PRKAB2 (protein kinase AMP-activated non-catalytic subunit beta 2)
- RAB10 (RAB10, member RAS oncogene family)
- RAB22A (RAB22A, member RAS oncogene family)
- RASSF3 (Ras association domain family member 3)
- RDX (radixin)
- RNF13 (ring finger protein 13)
- RNF14 (ring finger protein 14)
- SCRN3 (secernin 3)
- SEC22C (SEC22 homolog C, vesicle trafficking protein)
- SNX5 (sorting nexin 5)
- TBC1D15 (TBC1 domain family member 15)
- TMEM248 (transmembrane protein 248)
- TNKS (tankyrase)
- TOR1AIP1 (torsin 1A interacting protein 1)
- VPS13B (vacuolar protein sorting 13 homolog B)
- VPS41 (VPS41 subunit of HOPS complex)
- WDR11 (WD repeat domain 11)
- WSB1 (WD repeat and SOCS box containing 1)
- ZNF404 (zinc finger protein 404)
- ZZZ3 (zinc finger ZZ-type containing 3)

Set: ERBB2IP
erbb2 interacting protein. This gene is a member of the leucine-rich repeat and PDZ domain (LAP) family. The encoded protein contains 17 leucine-rich repeats and one PDZ domain. It binds to the unphosphorylated form of the ERBB2 protein and regulates ERBB2 function and localization. It has also been shown to affect the Ras signaling pathway by disrupting Ras-Raf interaction. Alternatively spliced transcript variants encoding multiple isoforms have been observed for this gene. [provided by RefSeq, Nov 2011] (NCBI Entrez Gene Database, 55914)
Link: http://www.broadinstitute.org/gsea/msigdb/cards/GCM_ERBB2IP
